cataract 14 multiple types
Rattus norvegicus, Alliance of Genome Resources disease annotations

A cataract that has material basis in heterozygous mutation in the gene encoding gap junction protein alpha-3 (GJA3) on chromosome 13q12.

Identifier: DOID:0110253
Synonyms: CAE3; CTRCT14; GJA3-RELATED DISORDER
Parent terms: is a autosomal dominant disease; is a cataract
Evidence codes: IEA electronic annotation

Associated genes (1):
- Gja3 (gap junction protein, alpha 3): implicated via orthology, IEA based on GJA3 (Hsa), Gja3 (Mmu)
